Organism: Mus musculus
Source: Mouse Genome Informatics, Mammalian Phenotype annotations of single-gene genotypes

Genes whose perturbation gives this phenotype (2):
- Cacna2d2 (calcium channel, voltage-dependent, alpha 2/delta subunit 2): Cacna2d2<du>/Cacna2d2<du> PMID:4177347
- Nf1 (neurofibromin 1): Nf1<tm1Fcr>/Nf1<tm1Fcr> PMID:7926784

Further genes annotated to more specific terms (2):
- Hnrnpa1 (heterogeneous nuclear ribonucleoprotein A1)
- Tgfa (transforming growth factor alpha)

Phenotype: skeletal muscle hypoplasia
decrease in the number of normal cells in normal arrangement in the skeletal muscle, typically resulting in decreased size
Identifier: MP:0009460
Synonyms: hypoplastic skeletal muscle
Parent terms: is a muscle hypoplasia; is a decreased skeletal muscle size
Child terms with annotated genes: tongue muscle hypoplasia (1); facial muscle hypoplasia (1)
